# hypotropia

Organism: Rattus norvegicus
Source: Rat Genome Database disease ontology annotations
Evidence codes: ISO sequence orthology

Genes annotated directly (2):
- Kansl1 (KAT8 regulatory NSL complex subunit 1): ISO from ClinVar PMID:25741868
- Sgsh (N-sulfoglucosamine sulfohydrolase): ISO from ClinVar PMID:25741868

Identifier: DOID:9841
Parent terms: is a strabismus
